# L-serine-phosphatidylethanolamine phosphatidyltransferase activity

Organism: Xenopus laevis
Source: Gene Ontology annotations
Aspect: molecular function
Evidence codes: IEA electronic annotation

Catalysis of the reaction: L-1-phosphatidylethanolamine + L-serine = L-1-phosphatidylserine + ethanolamine.

Genes annotated directly (3):
- ptdss2.S (phosphatidylserine synthase 2 S homeolog): enables, IEA
- ptdss1.S (phosphatidylserine synthase 1 S homeolog): enables, IEA
- ptdss2.L (phosphatidylserine synthase 2 L homeolog): enables, IEA

Identifier: GO:0106245
Parent terms: is a phosphotransferase activity, for other substituted phosphate groups
